Set: A375_SKIN
Species: Homo sapiens
Database: Harmonizome dataset CCLE Cell Line Proteomics
Description: Melanoma cell line (Cancer Cell Line Encyclopedia)
Link: https://depmap.org/portal/cell_line/A375_SKIN
Set type: cell line
Association: gene-cell line associations by differential expression of genes across cell lines
Measurement: protein expression by mass spectrometry

Genes (336):
LTF, SNUPN, KIAA1191, UBN1, CD70, RAD17, PTPRS, KBTBD7, MRPL42, IMPA2, FKBPL, NUDT4, PI4KAP2, CRCP, ZNF507, POLR1E, UBE2H, RMDN2, RNF7, ARL6IP6, ZNF346, FBXL6, NSMCE4A, CHKA, PDE4DIP,
IL18, MTCL1, HBD, RNF17, PLPP3, LAMA5, ZHX3, C9orf40, SLC49A4, PIK3R1, TPPP3, PDE3B, PLXNA3, PDK2, MAP4K4, AHNAK2, KSR1, WASF1, UQCRQ, LYRM4, PLEKHA6, NUP155, CEP120, GRK2, ZMYM2,
NIF3L1, UNC119B, EEF1E1, GLTP, CPPED1, YBX3, RPL35A, HOXD9, SURF1, KANSL1, STK36, HNRNPL, NRCAM, RNF2, TLN2, TNFAIP2, FUBP1, ACTR5, AP3M2, ANLN, FBRS, CHPF2, LRRC42, IGFBP5, DVL3,
ROCK2, OCLN, PSEN1, PHC3, ASB9, CPNE5, AMH, ZNF446, EPN1, ACAD8, PTPN18, IPO13, CXXC1, LRCH3, TIMM17A, STIM2, MTMR3, IGKC, AIP, CCS, BLOC1S1, HOMER3, RDH14, MRPL54, ATRX,
GPX7, RCC2, SDAD1, SLC16A7, SLC39A1, XPR1, ZNF800, EXOSC4, THBS2, ADGRG6, RNF113A, TFAP2B, ASPSCR1, WDR83, EXOC6B, HLA-C, ZZZ3, RPS14, NRBF2, EIF4A1, PTDSS2, SKP2, CRYAB, SMAD2, ASB6,
MED8, GPC1, MT1L, RAC2, SCAI, CKAP4, WASF2, RRAGD, OXA1L, CAMK1D, SESTD1, GLRX3, PLCG2, SGO2, FAHD2B, NANS, NUMA1, MFSD12, CIAO2A, TMEM259, CEP41, RBM27, ELOA, HSP90B2P, DNAJC16,
SLC67A1, ZBTB38, HSD17B2, NGFR, TMEM9, TYW3, HADHB, TXNIP, ERG28, WNK2, MSN, CCNYL1, CHCHD7, POLG, MRPL50, CIC, FDX2, C2orf76, RBM17, ECPAS, ALDH6A1, PICALM, ZCCHC7, RPTOR, EIF3F,
PCYT2, MRGBP, DDX3X, HNRNPA3, CEBPG, DGCR8, PSMB2, PCNP, SETX, XRCC3, LIAS, UROD, ACD, LONP1, TPM1, RAB2A, DDI2, WASL, ESCO2, MRFAP1, TXNDC17, RBM4B, RNF169, CHURC1, XAB2,
ARF3, ASCC2, PPM1B, WDR33, XRN2, MDH2, RAB9B, DXO, ELOVL5, SMARCAL1, PPP2R5C, PPP1CC, NOP2, PYROXD2, TAB1, NCAPH, DDX46, ATG5, MYL6, PXK, LRRC47, CLPP, IGSF8, SLC2A6, MZT1,
KRT14, AGO4, ALDH3A1, KTN1, RPS13, RPS10P5, RNASEL, EXOSC10, PDIA5, PLXNA1, LRRFIP1, GEN1, EIF4A3, ITFG2, SYNJ1, ZBTB9, RPS25, NAA40, CFAP97, PIP4K2B, RTN1, DHX30, GNPTG, PCDHB2, PRKACB,
NDRG2, AGK, C1orf21, NBEAL2, LAMA1, RPL38, CLU, TSC22D1, MOXD1, SHCBP1, YBX1, PNPT1, NFU1, PPIP5K1, ANKRD10, VKORC1L1, CCDC9, KMT2C, RNPEP, ITGB2, MAT2B, EXOC4, XPNPEP3, CCDC91, CCN2,
POLR2H, SRPK2, IDH2, PXMP2, PPFIBP1, DHCR7, MAPKAPK3, SNX1, GNPAT, LAMTOR3, GOPC, ARID4A, PABPN1, PUS10, ABCA3, CTIF, PPL, STAP2, SEMA4B, MTHFD1, MRPL13, MUC5B, SLC38A2, DMD, SLC30A9,
MCM6, AP2M1, SIAE, SFR1, CCM2, ZC3H14, MANBAL, ZSCAN21, RELL1, TRAPPC8, JMJD1C, CHAF1A, KCNN4, DTD1, NT5C, TRIM21, CEL, TCF7L2, SLC15A4, AARS1, TIMM10, TMED1, PAICS, CSRP2, IAH1,
PPFIA1, CTNND1, SUMF2, TMT1B, PQBP1, IFT81, NDUFB9, VTN, RPS17, ANKRD39, PPT2
